# mmu-miR-322-5p (part 2 of 2)

Organism: Mus musculus
Source: DIANA-TarBase v9

Targets supported by HITS-CLIP, continued:
Cnot7, Runx3, Pcgf5, Atg12, Mllt10, Ikzf1, Slc45a4, Inpp5k, Tubgcp4, Capn8, Msr1, Bphl, Usp42, Aff1, Steap4, Cyp2c70, Vps9d1, Lsr, Ccdc93, Anks4b, C9, Aftph, Pank2, Mrpl32, Rasa4,
Nsf, Prodh2, Wipf1, Fyttd1, Fam78b, Gpr146, Apoa1, Plce1, Gls, Nol6, Tarbp1, Cps1, Tbp, Hs6st1, Foxj3, Tnfrsf11a, Slc39a7, Mblac2, Mrtfb, Chd1, Coa5, Parp16, Med8, Tmem64, Mark2,
Scx, Zc3h13, Zbtb39, Pxdc1, Zbtb4, Crebrf, Thsd1, N4bp2, Gse1, Aga, Aopep, Atp11c, Cebpz, Snai1, Rapsn, Arpin, Slc35f6, Peds1, Panx1, Rnf11, Pdzrn3, Parp6, Trim6, Farsb, Arhgef5,
Tex2, Tlcd3a, Fzd7, Tbrg4, Wrnip1, Xylb, Ier5, Elp1, Nae1, Polrmt, Erbb3, Epas1, Actn2, Mpp7, Lclat1, Spint2, Kcnq4, Pop1, Eapp, Csnk2a1, Slc25a51, Nup160, Nup98, Rps6kb2, Slc8a1,
Wdr55, Cyp4f14, Myh7, Mapkapk3, Plekhf1, Tmem106b, Acbd5, Smim22, Cttnbp2, Dus2, Abhd17c, Smurf2, Rrad, Plekhm3, Ppp1r37, Sp2, Nanos1, Snx21, Dhcr7, Tmem19, Arhgap25, Dcph1, Rabep1, Pcdhgb4, Dnajc3,
Rab4b, Bag5, Cyp26a1, Ttbk2, Mkln1, Zdhhc20, Adgre5, Mrps18a, Gpt, Sirt7, Vangl2, Abhd10, Scamp5, Dmd, Ctnnd1, Smim14, Dll1, Pdp1, Myh8, Ube2s, Sirt1, Clcc1, Zmat3, Nlrp3, Tnfsf9,
Kif13a, Tes, Scaf4, Ep300, Strn, Nav1, Hs2st1, Colec10, Slc35d1, Fbxl19, Ccnt1, Ilrun, Braf, Etl4, Alg9, Pcid2, Polr3c, Deptor, Mtmr4, Frs2, Synrg, Arap3, Tle5, Chsy3, Setx,
Ugt3a1, Dip2b, Bclaf3, Slc13a3, Tiam2, Ifitm10, Sec22c, Atosb, Hhex, Cisd2, Arid5a, Mup17, Slc25a36, Cnnm3, Rbm7, Azgp1, Cdc25a, Med14, Tmem33, Kif26b, Hmgcs2, Trappc11, Spopl, Zfp64, Usp25,
Rnmt, Metap1, Slc25a32, Tcn2, Slc11a2, Nup214, Afg3l2, Zbtb44, Zbtb21, Ccdc186, Mecom, Mrpl17, Kctd9, Ccnd1, Inpp5a, Trim21, Dusp2, Coq2, Mup14, Nxt2, B3galnt2, Stat1, Mgat5, Afap1l1, Dhrs7l,
Aasdhppt, Dmgdh, Zfp346, Pex7, Rnf157, Amy1, Aldh8a1, Spi1, Lratd2, H2-Eb1, Vps29, Ankrd10, Dusp5, Nt5dc1, Cdc73, Agps, Lpin2, Xiap, Slc30a6, Cyp1a2, Rbbp6, Rnf125, Cmya5, Rasgef1b, Pcdhga9,
Szt2, Exosc9, Zcchc14, Ylpm1, Xirp2, Disp1, Casp8ap2, Taf3, Snhg4, Clk4, Mpeg1, Akr1e1, Ripk4, Ube4a, Dlg3, Nckap5l, Sec11a, Usp28, 6030458C11Rik, Acod1, Dgkz, Grk2, B4galt4, Zfp839, Fam167a,
Actg2, Acsm3, Rbm15, Heyl, Ca8, Atf2, Ankrd33b, C1d, Cbx4, Rab5a, Ssh2, Fbxl3, Golga3, Cryzl1, Pros1, Mettl9, Ocln, Hgsnat, Zfhx4, Copg2, Chrng, Bhlhe41, Lrrc1, Cd200r1, Ciapin1,
Sack1d, Daam1, Tsn, Gadd45gip1, Abhd14b, H2-Q10, Cd1d1, Nvl, Prr33, Rpap1, Nit1, Slc39a11, Itih4, B3galnt1, Spryd4, Msh5, Tmem63a, Herc3, Zmiz2, Cptp, Ror1, Dhps, Unc50, Mup7, Tut4,
Herc2, Ap4e1, Krr1, Mfn2, Smg6, Myh3, Naa60, Msra, Creb3, Zxdc, Rnf139, Ppm1d, Cdc42bpa, Rubcn, Tbc1d7, Tmem39a, Osbpl7, Cd200, Smug1, Pcsk9, Slc25a46, Ube2j1, Larp4b, Spsb1, Smcr8,
Kmt5c, Slc15a4, Tollip, Hsph1, Usp15, Bzw2, Ezh1, Galnt4, Chd8, Lpxn, Cnep1r1, Acsl1, Pds5b, Srpk1, Sh3bp2, Heg1, Epb41l1, Lipc, Pik3r5, Srgap2, Wdr77, Dbt, Cd37, Jmy, Dennd10,
Klhl41, Pdcd11, Man2c1, Thap12, Rhobtb3, Abcc3, Synpo2, Fzd5, Mpdu1, Fam120b, Nopchap1, Ccdc6, Paxip1, Usp48, Crhr2, Ephx2, Gxylt1, Sh3bp5, Igfbp1, Gcdh, Rab11fip2, Fbxo32, Gc, Zbtb16, Chrnd,
Pdk2, Psen2, Usp3, Ccdc137, F9, Hip1, Adamts6, Ednrb, Golga4, Rnf146, Hipk1, Dtx3l, Pfn2, Pura, Cry1, Zfp451, Ndrg4, Utp20, Shroom3, Fcho2, Ppm1h, Ccdc126, Tbc1d32, Smad3, Mrpl16,
Ebi3, Katnbl1, Cysltr1, Kif21a, Wee1, Rgmb, Fktn, Dpp8, Exoc4, A4galt, Ak4, Cep192, Adsl, Dnajb2, S1pr2, Tbx18, Lpin3, Dpy19l4, Atg2b, Ttc7, Ist1, Kmo, Ufl1, Eipr1, Cul2,
Pex13, Snx15, Myb, Dlc1, Cyp4v3, Gtf2h1, Rnf44, Mtrr, Satb2, Higd1a, Pgap2, Rnf220, Rab5if, Galnt7, Brca1, Frmd5, Myo1d, Pofut1, Nucb2, Limd1, Utp4, Mdm4, Itga6, Cbl, Med13,
Atp11a, Fbxl18, Haus8, Rnf20, Reps2, Ttf1, Pcdhb16, Clock, Mios, Snrk, Atrx, Lgalsl, Gigyf2, Ubp1, Musk, Synpo2l, Retsat, Pno1, Ca3, Trp53inp1, Ubac2, Mfsd8, Rcan2, Stab1, Heatr5a,
Tat, Ubox5, Dpep2, Serinc5, Pygm, Ormdl2, Iigp1c, B3gnt2, Mthfd2l, Glrx3, Mtf1, Zbed6, Stk35, Fhip2b, Ints10, Cth, Scamp2, Mllt3, Atraid, Smarcd1, Eml2, Map3k11, St3gal3, Icmt, Timd2,
Bcl2l13, Pik3ap1, Upf2, Nelfa, Mafg, Mtpap, Arfgef2, Hycc2, Dst, Pick1, Washc1, Plekhg5, Pnisr, Traf4, Crls1, Ncor2, Ecd, Mtx2, Oxld1, Lpar6, Pcdhga3, Kcnn4, Sema4d, Lrp5, Cyp4a14,
Sltm, Tnni1, Ces3a, Crtc1, Arid1b, Rassf4, Irf3, Ldlrap1, Zbtb42, Ncbp3, Xpo6, Bcl7b, Pcdh19, Sestd1, Acap2, Kif3b, Sema3a, Bcl9, Ripk2, Agpat3, Itga1, Tgds, Fam168a, Foxp1, Mis18a,
Tbpl1, Ptpre, Setd6, Plekha3, Nkiras2, Timmdc1, Snta1, Gm28035, Csl, Slc35b4, Ggcx, Brms1l, Tigd5, Phlda1, Pvr, Ttll5, Chst11, Ftcd, Mink1, Madd, Slc19a1, Traf3, Rprd2, Rpl3l, Lynx1,
Zmpste24, Ttll4, Mmaa, Lsmem1, Syne2, Apof, Lpin1, Cdk17, Cyb561d1, Lnpep, Vwa8, Focad, Sobp, H2-M3, Prpf4b, Marchf6, Pcdhgb7, Hps4, Trib2, Pbdc1, Trim30a, Slc39a13, Mmd, Mul1, Tnpo1,
Sidt2, Cdo1, Fgd3, Selenoi, Cnnm2, Gm49486, Mup1, Mark4, Btbd1, Ube3a, Pak4, Arid2, Mst1, Dnajc2, Slc16a10, D17H6S53E, Ubn2, Porcn, Dsel, Smarcad1, Hlx, Slc41a2, Apoh, Nr1d1, Retreg1,
Cstf2, Cd2ap, Gucy1b1, Ift172, Akap9, Vps13d, Pomt2, Siah1a, Pacsin3, Fnbp1, Pon1, Dcaf10, C8g, Pbx3, Igfbp7, Septin9, Agtrap, Selenos, Ppargc1b, Ell2, Rcsd1, Zfp512b, Mkks, Crebbp, Smap2,
Kcnj12, Nadk, Hectd1, Slc35f5, Skic3, Actr10, Ltn1, Dcbld1, Slc39a10, Zbp1, Phf8, Erlin2, Mapk9, Pde3a, Cmtm7, Pknox2, Depdc7, Arhgap39, Adcy9, Slc22a15, Tmem87b, Socs6, Neb, Man1a2, Slc7a6,
Cisd1, D2hgdh, Slc25a42, Fam20b, Mup11, Slc38a7, Sap130, Erg28, Krt18, Tgfbr1, Vkorc1, Dact1, Fam13a, Rrp12, Fkbp14, Trappc14, Fh1, Dock6, Dzip3, Scmh1, Krabd3, Dhdh, Pik3c2a, Blzf1, Chrnb1,
Cd300a, Gphr, Smarcd2, Fam110c, Tsc22d2, Thg1l, Slc27a4, Tmem65, Tmem216, Slc23a1, Homer1, Elf1, Eya1, Rsf1, Pla2g6, Sbk1, Nsd3, Ptch1, Dusp18, Stk39, Pi4k2b, Cebpa, Hps3, B4galt6, Gpbp1l1,
Phkb, Jarid2, Clec4g, Dlat, Lurap1l, Zfp955a, Dennd4c, Perp, Cenpe, Elf2, Apol7a, As3mt, Tmem86a, Fchsd2, Nfyb, Stk25, Vps26b, Tmem129, Ncoa2, Arhgap24, Pik3r1, Chpt1, Dnajc25, Bltp3b, Spred2,
Sulf1, Mier3, Dnajc11, Inhba, Alkbh3, Zdhhc4, Furin, Pals2, Rbp4, Fadd, Gmeb1, Pygl, Arhgap28, Col25a1, Kdr, Pip5k1b, Abhd2, Sprtn, Wars1, Mtfr1l, Nr2c1, Cdin1, Trmt2a, Ncapg, Slc12a2,
Masp2, Mms22l, Rab3gap2, Dusp7, Zfp513, Nif3l1, Senp5, Rbm20, Ucp3, Pdlim1, Plekha5, Slc16a13, Xirp1, Smim13, Ca5b, Spred1, Atrnl1, Gm10337, Gpd1, Piezo2, Ankrd12, Sybu, Vamp2, Spryd3, Acad11,
Ces1d, Nags, Lat2, Pim1, Stab2, Mmp19, Itgal, Atf7ip, Vnn1, Alas2, Itfg1, Atp13a1, Mthfd1l, Emc7, Itpkb, Pde1b, Asb1, Fxn, Csnk1g3, Snx14, Dio2, Dhrs4, Spsb4, Clmn, Orc5,
Zfp26, Msl1, Cx3cr1, Dnaja4, Golm2, Cldn1, Eva1a, Hfe, Hpf1, Pabpc4, Ncf2, Macir, Pstk, Ift122, Klf2, Tvp23b, Dmpk, Dhrs1, Ap1s3, Adgrg6, Tcaim, Siah2, Nup42, Cfi, Ttpa,
Nfkbib, Grcc10, Eif2ak1, Rap2b, Trappc8, Rftn1, Gsk3b, Popdc2, Zfp318, Hibadh, Chd7, Senp1, Glyctk, Exoc5, Pphln1-ps1, Adnp2, Atp13a2, Lrrk1, Tmem184c, Bbs5, Cldn2, Rc3h1, Cnr2, Erap1, Cmip,
Mark3, Ccnf, Sccpdh, Ercc2, Lrp4, Gab2, Gm49361, Rin1, Fbxo21, Baat, Pex1, Spry1, Dapk3, Dock4, Foxo1, Otc, Pemt, Arhgef1, Dpp9, Gadd45a, Acyp2, Brap, Reep1, Strn4, Irak2,
Nt5dc3, Mug1, Faf1, Vps13b, Zfp275, Dnajc15, Etnk1, Top3a, Hoxc4, Gorab, Cdc34b, Nat8f1, Xylt2, Rab40c, Cln6, Smyd4, Aldh7a1, Sall1, Tbc1d24, Rfng, Jag1, Usp39, Itpr1, Zfp362, Ggta1,
Obsl1, Atxn7l1, Gstz1, Arhgef18, Hrct1, Epha2, Agmat, Slc38a1, Sdccag8, Iigp1, Rftn2, Fbxo40, Ucp2, Kcnn3, Rmp64, Mtnap1, Slco1b2, Cemip, AI597479, Hpn, Cdc37l1, Homer2, Chsy1, Apmap, Zfyve21,
Mpdz, Mnat1, Cgnl1, Pop5, Rnf115, C3, Shisa2, Rtkn, Cyp2c29, Prkcd, Ccnl1, H13, Arrb1, Prex1, Mesd, Dach1, Nln, Cblb, Il10rb, Ackr5, Pskh1, Mau2, Acox3, Esam, Zfp560,
Mgst1, Sash3, Gcgr, Hip1r, Iyd, Cd151, Mepce, Dstyk, Yrdc, Itih2, Cdk14, R3hdm1, Jam2, Zhx1, Ctsc, Depdc5, Tsc22d3, Tor4a, Fbxw2, Ttn, Slf2, Morc2a, Fchsd1, Rock1, Rgs19,
Phf3, Ctsh, Sc5d, Zgrf1, Ralbp1, Zfp68, Tdo2, Zfp704, Tram2, Cdipt, Zbed4, Oplah, Slc25a25, Dcxr, Frrs1, Zbtb6, Afm, Pdgfc, Medag, Stard3nl, Dclre1c, Bbox1, Lipe, Stard7, Kit,
Tgs1, Rida, Ehmt1, Mrps30, Tgfbr3, Icos, Uspl1, Btbd9, Ccl3, Srp9, Ubiad1, Asb4, Ankle2, Rora, Zkscan1, Cxxc5, Helz, Lgr4, Gclc, Edem1, Tnfaip2, Iqgap2, Unc45a, Chpf, Ctnnbl1,
Mapk8, Garre1, Ubfd1, Dennd6b, Arih1, Tefm, Ccne1, Tmem179b, Cxcr4, Bcat1, Dnmt3a, Ldlrad3, Cspg4, Serbp1, Nup210, Mmrn2, Atg4b, Cmklr1, Arfip2, Bcat2, Gde1, Stard9, Lmod2, Gatd3a, Sos1,
Bcr, Usp33, Hmg20a, Steap2, Naa10, Obscn, Ern1, Kat14, Lyz1, Clasp2, Spaca6, G2e3, Mynn, Rap1gap2, Gm57849, Rdh7, Cpsf2, Hbegf, Gapvd1, Prkca, Memo1, Enc1, Rgn, Eppk1, Fam149b,
Tgfbrap1, Vav1, Nr4a1, Mpc2, Proz, Aspscr1, Hspb8, Pkn1, Pdxk, Sting1, Shank3, Strit1, Gtf2e1, Ncoa6, Mmgt1, Cldn12, Nr2f6, Camk2d, Lats2, Gpat2, Rbm38, Syne3, Adgre1, Cdk5rap2, Plg,
Ippk, Samd4b, Tsc1, Iah1, Dusp16, Ccng2, Ndufb5, Rreb1, Insr, Pcdhga11, Pcdhgb1, Mospd3, Slc25a37, Myorg, Ethe1, Rtel1, Tmem185a, Bnip3, Vsir, Pde4c, Thrsp, Ubac1, Zfp40, Mosmo, Nnmt,
Sema6a, Grpel1, Trmt5, Rabgef1, Golim4, Ces3b, Dock10, Zc3hav1l, Plxnd1, Cluh, Stimate, Iffo1, Krt8, Ppm1b, Kbtbd3, Ash1l, Thoc2, C2cd2l, Bcor, Med19, Frk, Srpx2, Elk1, Kank1, Zfp101,
Magi3, Txlnb, Cp, Tm6sf1, Pkp4, Cnppd1, Ankrd23, P2rx4, Med13l, Slc7a2, Tmem230, Urb1, Abcg8, Arhgap26, Arhgap21, Ugt2b35, Slc9a8, Nom1, Ugt1a9, Edc3, Slc9a6, Uqcc4, Rnf122, Tbcd, Tmem70,
Fastkd3, Tial1, Zfp609, Cacul1, Trim56, Akap13, Fam8a1, Spry2, Dusp8, Itgb6, Ampd3, Avl9, Abca2, D16Ertd472e, Hipk2, Tbk1, Sort1, Ppp4r3b, Tent4b, Clybl, Plekhh1, Fbxo45, 6430548M08Rik, Zcchc7, Fzd3,
Rnf152, Slc25a22, Sorbs2, Natd1, Klf15, Cib1, Pan3, Tmem86b, Trim16, Lpar3, Apon, Zfp445, Bmp2k, Cmc2, Tbcel, BC005561, Trio, Sdhaf3, Gbe1, Extl3, Tmem268, Faah, Ptgr2, Gstm3, Mitf,
Rapgef4, Upf3a, Rcbtb1, Slc25a47, Fndc5, Mup22, Wwp1, Polr3b, Asgr1, Hdhd5, Ctns, Dolk, Asb5, Auh, Ppp6c, Tab1, Etfdh, Zhx3, Cntln, Ttll3, Klhl11, Lrrc58, Neu1, Mpst, Zdhhc1,
Ppp6r2, Hectd4, P2ry6, Zbtb46, Mrs2, Hsd3b7, Smyd1, Tnrc6a, Trak1, Nt5c2, Diablo, Dkc1, Notch1, Ppp2r2d, Dpysl2, Gpsm1, Cyld, Ttc38, Otud7b, Zfp710, Soat1, Dpy19l1, Nop58, Bnc2, Gba2,
Slc26a2, Cyp2d22, Crot, Tbc1d14, Naaa, Aldh1l2, Nppb, F2, Cinp, Ccn2, Hccs, Wasl, Slc30a4, Trabd, Flt4, Klhl3, Gm43738, Aplf, Dcaf5, Abhd11, Bace1, Pnpla6, Gosr1, Etfrf1, Bckdk,
Fam133b, Fgd4, Ptprc, Gm45713, Sfxn1, Zc3h12c, Akirin1, Brinp3, Washc4, Rbm33, Pten, Wdr12, Nrip1, Hmbs, Adam8, Mpi, Prpf18, Polr2h, Dus4l, Akap17b, Cobll1, Nectin1, Hid1, Fsd1l, Col17a1,
Tmem221, Ppp2r5a, Fgd6, Sh3rf1, Sh3d19, Cbll1, Eno2, Taf10, Dbp, B3gnt3, Pck1, Rab11fip5, Msi2, B4gat1, Nr1i2, Lrig3, Ncf1, Srgap3, Mypn, Gatm, Meak7, Cbs, Prkaa2, Rab28, Atg7,
Rap2c, Ubn1, Ythdf3, Pms2, Glul, Cux1, Npc1, Magt1, Map3k20, Mtmr9, Ube2k, Pkp1, Decr1, Chordc1, Atp6v0a2, Btg2, Ankrd13b, Smim20, Ulk2, Myo18b, Pde7b, Tmem223, Bcorl1, AC115631.1, Ark2n,
Nsd1, Ly86, Mrpl15, Samd4, Uroc1, Zswim6, Stk17b, Secisbp2l, Las1l, Smpd2, Clec4f, Thpo, Agmo, Cmah, C8a, Kcnj2, Tars2, Mef2a, C1qtnf1, Setd2, Osgin1, Usp24, Chrna1, Scyl3, Cep97,
Gprasp1, Htt, Bet1, Wfs1, Ttc39b, Utp6, Aldob, Snx19, Ap1s2, Tmem185b, Txndc15, Ido2, Slc36a1, Gimap8, Hic2, Tsr1, Aass, Rnf130, Cfap418, Nudt12, Atp2b1, Nfam1, Togaram1, Spr, Nucks1,
Abcc4, Lmtk2, Steap3, Hivep2, Bmf, Ppp1r12c, Slco5a1, Nek1, Cap2, Sntb1, Cnot11, Rsrc2, Sertad4, Cct6b, Ttf2, Ss18l1, Rbl2, Vps8, Aspdh, Ptcd2, Otud1, Fam219a, Herc4, Spast, Kif3c,
Golga5, Slc27a1, P2ry1, Vps54, Slc1a5, Pyurf, Tmem94, Vps13a, AI661453, Zbtb43, Lama3, Tmx3, Heca, Dmac2l, Vps13c, Agt, Myocd, Nherf1, Pnpla8, Emc8, Cep135, Tmem41a, Mal2, Phka2, Ubap1,
Slc17a2, Pnpla2, Shank2, Pde7a, Ttc27, Qser1, Mob3b, Csrnp1, Zfp407, Fntb, C2cd3, Ube2g1, Cnr1, Dyrk1b, Fam110a, Abcb10, Gid4, Acbd4, Rbm45, Smlr1, Cdip1, Plekhd1, Swap70, Slc25a13, Cep41,
Rnf214, Ipp, Pik3c3, Fdxacb1, Fgg, Fgd1, Mug2

Targets supported by HITS-CLIP, qCLASH (1):
Gmfb

Targets supported by HITS-CLIP, sRNA-Seq (1962):
Odc1, Rpa1, Ctsl, Pdgfrl, Yipf3, Ddr1, Fndc3b, Rabac1, Sec63, Nt5dc2, Mtmr2, Tns3, Gtf2f1, Aebp1, Ghitm, Tubb6, Lix1l, Hdlbp, Ctnnb1, Exosc2, Sh3bgrl, Ogdh, Lmo4, Ddx42, Hnrnph2,
St13, Colec12, Cdc123, Calm1, Jpt1, Mpzl1, Cct2, Csad, Emd, Bclaf1, Ypel3, Comt, Itgb1, Pafah1b1, Spop, Plpp1, Nrdc, Asns, Tbrg1, Sun2, Tmem14c, Slc29a1, Rtcb, Hdgf, Yars1,
Plin3, Alkbh5, Actn1, Ogfr, Crtc2, Nxt1, Nsun2, Mtch2, Tm7sf3, Tmed9, Mmp14, Mfsd1, Ccdc50, Ltbp1, Cpt1a, Tgfb3, Cacfd1, Phgdh, Psmb6, Npepps, Tcirg1, Osbpl9, Phc2, Mob1a, Zmynd8,
Calcoco1, Glud1, Add1, Fdft1, Cnbp, Phf23, Anxa2, Errfi1, Ndufb1, Tmem9, Ap2a1, Dhx9, Csf1, Abi1, Stk38, Ndufs1, Ppp1cb, Smarcc1, Ano6, Aqr, Tbc1d20, Fubp3, Flii, Ptpa, Fbxw5,
Prdx2, Pcm1, Glmp, Mdh1, Atp6ap1, Plrg1, P4ha1, Tnpo3, Psap, Akt1, Ash2l, Rbm17, Tubb5, Eprs1, Pqbp1, Lypla2, Arf3, Crim1, Cdk16, Ech1, Klhl22, Dnajb1, Mrpl10, Sh3pxd2a, E2f1,
Sh3glb2, Slc25a17, Vcp, Abl1, Rsrp1, Lamb1, Ndufs2, Anxa5, Plcb3, Mbnl1, Mapre1, Dnajc14, Inppl1, Tsen34, Wipi1, Wac, Eif4g2, Stmp1, Cops6, Raf1, Pa2g4, Pgd, Caprin1, Trip12, Ralb,
Pum2, Arhgdia, Txlna, Bltp2, Skp1, Entr1, Trip6, Ube2r2, Cox8a, Stk24, Copg1, Colgalt1, Mt2, Arhgap29, Ciao2a, Eif2s1, Faf2, P3h1, Usp22, Abhd12, Aaas, Pitpnb, Ssr2, Son, Hspa9,
Klhdc2, Mgrn1, Dync1h1, Ctbp1, Sae1, Bnip2, Hyou1, Scd1, Rhoq, Aacs, Dnm2, Sbf1, Srebf1, Mtpn, Egr1, Mdh2, Dld, Rab10, Ptk7, G6pdx, Adgra2, Slc44a2, Rapgef1, Sirt2, Cnot12,
Wdr82, Psmb5, Prrc2a, Rere, Tns2, Mab21l2, Rab5c, Clic1, Cd44, Smarca4, Mrpl38, Gfus, Iars1, Rrm1, Sf3a3, Nup85, Lars2, Gba1, Wwp2, Hsd17b10, Cdc37, Nfkb2, Stt3b, Rrbp1, Fam168b,
Ccni, Leprot, Tmem259, Fgfr1, Anxa3, Capzb, Cox4i1, Hdac5, Azin1, Fstl1, Tgfbi, Rab2a, Mlec, Ddx23, Herpud1, Cd9, Bap1, Mta1, Capza2, Cited2, P3h4, Rab6a, F2r, Tor1aip2, Ajuba,
Foxp4, Gpat4, Arl8a, Nedd4, Tspan4, Rac1, Cops2, Wnk1, Papola, Nup62, Cpsf7, Hjurp, Rbfox2, Ccs, Col12a1, Krtcap2, Snrnp70, Ifnar1, R3hdm2, Slc3a2, Cyba, Mtch1, Ddx56, Dlst, Tfdp1,
Casp2, Nelfb, Kat2a, Tardbp, Nup88, Eif3l, Atxn2l, Csk, Myl12a, Fkbp2, Ddx5, Nxf1, Drg1, Rad23a, Psmd12, Ass1, Rpl6, Mcm4, Cxcl10, Atp5f1d, Adi1, Hsp90b1, Sdc2, Eno3, Specc1,
Adamts1, Aldh2, Lrrc59, Ubtf, Anapc5, Cops8, Srf, Eif3k, Rnf4, Plk2, Os9, Col8a1, Dcakd, Tubb2a, Tmem167b, Lamp1, Mcfd2, Ptma, B230219D22Rik, Idh2, Timm50, Rps19, Rrm2, Abce1, Atp6ap2,
Sptbn1, Prpsap1, Actr1b, Snrnp40, Dnajc13, Ehmt2, B4galt1, Lbh, Aplp2, Fam98b, Dock7, Pck2, Ints3, Vwa5a, Agrn, Glyr1, Eif4ebp1, Ctsa, Ikbip, Gid8, Ano10, Arl2bp, Fam91a1, Topbp1, Ap2s1,
Thra, Stk3, Qsox1, Tab2, Kdm1a, Plbd2, Gstp1, Srsf2, Eif3i, Cd248, Tnks2, Cops3, Lamb2, Col18a1, Frmd6, Ncaph, Pacsin2, Rtraf, Prkar1a, Dhx40, Smc3, Msln, Arcn1, Cenpb, Psmd2,
Cers5, Mrps7, Igf2r, Tpr, Ablim1, Hdac7, Hint1, Kctd20, Fxr1, Uqcrc1, Kat7, Wdr6, Ctcf, Psip1, Ddx21, Txnrd1, Pip5k1c, Cc2d1b, Tspan31, Rcn1, Ephb3, Raly, Slc61a1, Hk1, Borcs8,
Ndufb9, Tcf4, Uhrf1, Vars1, Ghr, Dap, Sf3b1, Fbn1, Arf5, Nek9, Srsf6, Qars1, Tmem119, Impact, Lrrfip1, Rpn1, Rps24, Txndc12, Racgap1, Ly6a, Sec22b, Atp5f1a, Nmt1, Ndst1, Pip5k1a,
Prpf8, Uhrf2, Lap3, Col6a3, Col5a2, Ugcg, Arpc5, Mthfd2, Filip1l, Copz1, Copb1, Zfp106, Pkm, Aars1, Wdr48, Aurkaip1, Psmc5, Bzw1, Khsrp, Cdv3, Mlf2, G3bp1, Ywhaz, Ap1b1, Wls,
Paics, Itm2b, Tdrd7, Atl3, Adcy6, Dbn1, Cpe, Cops7a, Klf6, Hspa5, Cavin2, Anxa7, Tnip1, Got1, Gns, Nnt, Ube2g2, Ergic1, Hmox2, Ccng1, Exoc7, Cdt1, Tm9sf1, Tagln2, Usp5,
Nampt, Col4a1, Sp1, Dync1i2, Riok3, Scaf1, Col3a1, Etf1, BC005537, Psmd14, Adipor1, Txn1, Nudt3, Capn2, Fyn, Sec31a, Stxbp1, Ankrd17, Tuba1b, Pex5, Pcbp4, Ppp2r1a, Cnih1, Sec24d, Rbm25,
Yap1, Get4, Clic4, Agpat2, Anp32e, Mbd2, Gadd45b, Nploc4, Araf, Sf3a2, Fmnl3, Ap1m1, Arpp19, Elk3, Mfge8, Ahcyl1, Bag6, Eif4b, Cyb5r3, Phax, Pkn2, Hnrnpd, Tef, Cpsf1, Fundc2,
Fbln5, Baz1b, Slbp, Nfx1, Pfkl, Col5a3, Smc2, Dctn3, Snx3, Arl6ip1, Cse1l, Bsg, Golph3, Phldb1, Lrig1, Cops4, Zdhhc5, Zeb1, Arhgap1, Jak1, Uqcrq, Hnrnpul1, Amfr, Ndufa3, Ccndbp1,
Agpat1, Ephx1, Orc6, Aldoa, Nup153, Sun1, Arhgef2, Sppl3, Zswim8, Spag9, Dars1, Fbln2, Rpl12, Tmbim6, Nop56, Copa, Nrp1, Gatad1, Naa20, Lgals8, Oat, Plxnb2, 1810055G02Rik, Git1, Stt3a,
Saraf, Tbl1x, Rnh1, Pum1, Txnl1, Mapkapk2, Pdlim2, Hsp90ab1, Idh3g, Ppp2r5c, Trim44, Rin2, Esd, Hells, Msh6, Iscu, Shmt2, Cnpy3, Esyt2, Ldha, Palld, Psma4, Gart, Wbp2, Irf9,
Mbd3, Tmpo, Acadvl, Akr1a1, Hspe1, Ctdsp1, Plp2, Eif1a, Cldnd1, Ccl2, Flot2, Asap1, Ubqln1, Ip6k1, Uck2, Kif5b, Myo9b, Csde1, Ctnna1, Rnf10, Yipf5, Tmem109, Fads1, Fgf7, Fscn1,
Carm1, Thbs1, Ehd4, Cryab, Slc7a5, Kdelr2, Cct8, Pgrmc2, Dpysl3, Wasf2, Sdc3, Dctn1, Net1, Msrb3, Acads, Ppa1, Uba2, Fhl2, Serp1, Qrich1, Prkag1, Mrpl49, Cbx6, Mex3c, Vim,
Ctsz, Col1a2, Actn4, Arl6ip5, Ctps1, Trpm7, Slc6a6, Polr2f, Senp3, Rpl15, Postn, Rtn3, Bcar1, Xrn2, Ncaph2, 9530068E07Rik, Hp1bp3, Abcd3, Map2k3, Fn1, Map4, Atf4, Atp13a3, Ndufa11, Psmb1,
Gatad2a, Ranbp2, Mbnl2, Jup, Cul3, Hars1, Ier3, Edf1, Smc4, Acox1, Csnk1a1, Prr13, Nup188, Actr3, Gpx4, Gpc4, Eftud2, Dbf4, Rab9, Gsn, Nudcd3, Sp3, Tor1aip1, Vasn, Erbin,
Uso1, Smad4, Chchd3, Elovl5, Vmp1, Parva, Cdk1, Ube4b, Ptgr3, Psmb2, Spats2, Sar1a, Cdc50a, Ncbp1, Cyp51, Ckap5, Nup93, Ndrg3, Cyc1, Trap1, Pias2, Timp1, Lsm14a, Gspt1, Twf1,
Luc7l2, Mov10, Tuba1c, Psma5, Glg1, Prrx2, Mdc1, Wdr5, Puf60, Prpf19, Myadm, Usp4, Xpo1, Gdi1, Rab34, Vegfb, Tmem258, Eif5, Gsr, Plxna1, Ogt, Rbms1, Grn, Capn6, Prkcsh,
Ubr5, Ergic3, Plec, Cdc5l, Kank2, Rnf114, Pdgfra, Dctn4, Cct7, Serinc3, Atp2a2, Ap2a2, Tspo, Psma7, Map3k3, Cdk2, Ubap2l, Acot9, Rab18, Cx3cl1, Gyg1, Ivns1abp, Supt6, Mki67, Irf1,
Hmgcl, Nop14, Supt16, Irak1, Ube2h, Actr1a, Bccip, Epb41l3, H2-K1, Rps5, Phlda3, Cdon, Txnip, Hnrnph1, Swi5, Nacc1, Ssb, Ankfy1, Ogn, Dctn2, Dnajc7, Hnrnpa0, Dhx38, Ilf3, Ncstn,
Tra2a, Vdac2, Dync1li2, Nf2, Gosr2, Med15, Pdzd11, Axl, Cdh2, Kdm5c, Epb41l2, Elp5, Cops5, Slc12a4, Sod1, Lims1, Kdm2a, Trim35, Snd1, Oaz2, Fubp1, Tmem256, Sqle, Tln1, Stat6,
Fkbp5, Snap47, Tex264, Lman1, Eif4a2, Eid1, Mrps15, Hnrnpk, Ctsd, Sipa1l2, Uqcr11, Esyt1, Nop2, Zfp36l1, Cnot6, Gxylt2, Supt5, Slc38a10, Dazap2, Serpinf1, Tax1bp1, Cnot9, Cd82, Bcl10, Map2k2,
Rbm39, Tmem123, Snrpb, Actr2, Abhd4, Kctd5, Arfgap2, Hdgfl2, Eif5a, Snx6, Brd4, Lgals3, Nap1l4, Tmed1, Eef2, Chp1, Dnttip2, Utp3, Cog4, Eloc, Ncapd2, Rpl14, Ddb1, Nfe2l2, Pcdhgc3,
Tmem43, Atp5f1c, Dab2, Clu, Adam9, Vapa, Masp1, Pdha1, Gaa, Prdx4, Isyna1, Scamp3, Slc4a2, Eef1b2, Lmf2, Zfp521, Ywhab, Taf15, Dnmt1, Ankrd1, Rab13, Tmem98, Egln2, Hnrnpul2, Bgn,
Ppp4r1, Polr2a, Chaf1a, Tpt1, Snx12, Psmd4, Yif1b, Bud31, Clstn1, Dnajb11, Sumo3, Naa50, Nfe2l1, Prkaca, Col6a2, Man2a1, Mvd, Nid2, Nasp, Ets2, Lgals1, Cd276, Ssbp3, Atf1, Rab1a,
Ccnd3, Hnrnpm, Coxfa4, Srrm1, Hsd17b4, Prelid3b, Slc2a1, Serinc1, Pnn, Aff4, Mcm3, Hnrnpab, Gtf2i, Serpinh1, Rbm8a, Nucleolin, Bak1, Ndufs7, Ptprk, Pltp, Katna1, Jund, Hsd17b12, Rap1gds1, Pttg1ip,
Tnfaip1, Igfbp4, Eps8, Psmd11, Lonp1, Eif3b, Cbfb, Mcm2, Hnrnpa3, Atp6v1e1, Ykt6, Poldip2, Cdk2ap2, Hmox1, Ndufc1, Eif4ebp2, Tnc, Paip2, Serf2, Copb2, Pdia6, Grk6, Stoml2, Pi4kb, Sipa1,
Adh5, Fads3, Ptgfrn, Lgals3bp, Cndp2, Taldo1, Gnl3, Cox5a, Cbx5, Fbxw11, Chac1, Tex261, Atxn7l3, Ola1, Rpn2, Rab14, Wsb1, Klhdc3, Ugdh, Stau1, Rap1b, Men1, Dnaja2, Gna12, Fam13b,
Cyb5b, Chtf8, Hnrnpa2b1, Gnb1, Gpc1, Ubl5, Micu1, Gnas, Rela, Syf2, Atxn10, Ndufs8, Pdia5, Rad21, Ldlr, Reep5, Ncam1, Pdgfrb, Dhcr24, Sdf4, Babam1, Lasp1, Pias3, Golga2, Sdha,
Rdx, Ddx6, Mbtps1, Cyth3, Mmp2, Smc6, Taf6, Ndufs3, Ap1s1, Ipo5, Vcl, Sfswap, Maged1, Nbr1, Ptprs, Hsbp1, Ifrd1, Snrpd3, Kctd10, Cavin1, Snx5, Vat1, Calu, Tsnax, Kctd17,
Aup1, Hprt1, Ddx17, Mknk2, Vps33a, Col1a1, Cct6a, Tnrc18, Psmc1, Acat1, Syngr2, Pld3, Zdhhc16, Scaf11, Golt1b, Cul4a, Txndc5, Ssr3, Rps14, Rnf7, Slc35b2, Mapk3, Cfl1, Cnot8, Cers2,
Sdhb, Srp72, Slc25a39, Snx2, Nfkbia, Cd47, Eif4h, Sh3gl1, Srsf4, Noc2l, Fnta, Pimreg, Tuba1a, Nup205, Chtop, Slc39a1, Rras, Adipor2, Slc38a4, Vps35, Mtfr1, Sgpl1, Ap3d1, Ralgds, Vbp1,
Prrx1, Socs5, Ttc3, Pxdn, Xpot, Naca, Csrp2, Ezh2, Aip, Brk1, Gdi2, Olfml3, Ppfibp1, Irgm2, Xtbd1, Vps41, Rabgap1, Sf1, Gpx8, Hadha, Zmat2, Cul4b, Mcrip1, Nsd2, Lars1,
Tpm4, Nsmf, Sec23a, Acly, Smarce1, Csnk1e, Rnd3, Rae1, Srp14, Pbxip1, Rnf213, Tsc22d1, Pja2, Selenot, Cald1, Clcn7, Pfdn5, Scrib, Sh3pxd2b, Cyb5r1, Abcf2, Gmppa, Lrp1, Srsf1, Prdx6,
Rfc1, Ski, Gsk3a, Nucb1, Mybbp1a, Nfatc3, Ppp1r12a, Eif3a, Litaf, Hspa8, Nfic, Anapc2, Thoc3, Sf3b3, Nrbp2, Plod1, Brd1, Rarg, Tmem59, Zyx, Mcl1, App, Rhob, Fmr1, Nr3c1,
Aamp, Igtp, Tmod3, Arpc2, Cdc42se1, Rxra, Fam120a, Tceal9, Manf, Gnl1, Chmp5, Ufd1, Usb1, Tm9sf2, Klf3, Arnt, Ddr2, Lrp6, Atp1a1, Selenof, E2f4, Srsf3, Eef1a1, Idh3a, Myh9,
Fam53c, Eif3h, Timp3, Farp1, Yif1a, Fis1, Cic, Slc35a4, Atp6v1a, Samd1, Ccl7, Pygo2, Stat3, Sdf2, Laptm4a, Kdelr3, Sfr1, Mpv17, Naa12, Atp6v1b2, Tmx1, Gbf1, Ubxn4, Rpl22, Capn1,
Mcm6, H2-Q4, Wipi2, Tm9sf3, Fam111a, Ythdf1, Setd5, Ptges3, Ube2m, Ptpn23, Hcfc1, Trpc4ap, Ensa, Tcf25, Cct4, Kdm3b, Rab31, Fkbp4, Kif1c, Gpx1, Adam10, Snx9, Maea, Zfp91, Samhd1,
Ube2l3, Ptpn11, Ice1, Polr2m, Vdac1, Stub1, Hmgcs1, Man2b1, Rtn4, Slc38a2, Myl6, Skic2, G3bp2, Atp5f1b, Upf1, Tprg1l, Smc1a, Lamc1, Ubqln2, Ubqln4, Tcp1, Anln, Lamp2, Larp1, Wdr43,
Cltc, Sub1, Srrm2, Top2a, Dnajc10, Cand1, Mapkap1, Fkbp9, Zc3h14, Zmynd11, Bin1, Col6a1, Copz2, Srm, Ccar1, Ecm1, Emc3, Zfp740, Eps15l1, Laptm4b, Lman2, Degs1, Enpp2, Wbp1l, Gtf2e2,
Pigs, Maz, Iqgap1, Aldh9a1, Col4a5, Eif3f, Pdia3, Elp3, Pacs2, Polr2e, Ipo9, Spg21, Ranbp3, Pdia4, Coro1c, Ston1, Cwc15, Dennd5a, Lgmn, Gpt2, Ptgs1, Tmem208, Tor1a, Ddx24, Msn,
Gnai3, Ak3, Pmp22, Mapk6, Uba1, Kpnb1, Mrpl28, Spart, Zranb2, Rack1, Scyl1, Pygb, Dcaf7, Aifm1, Nelfe, Frmd4a, Bcl9l, Dynlt3, Cap1, Cav1, Man1b1, Hspa14, Gabarapl1, Snapin, Cst3,
Mtmr3, Idh3b, Erp44, Ppp6r1, H3f3a, Brd3, Wwtr1, Abhd16a, Ctdsp2, Brix1, Rps15a, Sqstm1, Clip2, Ccnl2, Fam234a, Fasn, Tpm1, Arf4, Gpi1, Numa1, Fto, Flnb, Lpcat3, Map4k4, St3gal5,
Elmo1, Api5, Cc2d1a, Hadh, Snx17, Rcc2, Myh10, Mtap, Il6st, Smarca5, Ccm2, Spag7, Gak, Peg10, Slc35e1, Gstm1, Mthfd1, Snx4, Ociad1, Nid1, Pabpc1, Rabggtb, Zwint, Stk11, Sat1,
Pitrm1, Specc1l, Isoc1, Scaf8, Atp8b2, Map2k1, Rrp1, Pink1, Gfpt1, Alg10, Idh1, Vgll4, Pxn, Mrpl54, Galk1, Ppp2ca, Chmp2b, Nfkb1, Tcf20, Selenon, Zfp706, Efnb2, Canx, Sil1, Plekho1,
Micu2, Cul7, Rbbp4, Tecr, Nedd8, Mat2a, Ubap2, Fus, Nfyc, Hdac2, Nrp2, Tcf12, Atp5po, Ccna2, Ndufa6, Niban2, Piezo1, Cdkn1a, Mxra8, Psmb4, Capg, Desi1, Pkd2, Nudt4, Pdrg1,
Synpo, Llgl1, Qdpr, Slc20a1, Spcs3, Ppic, Pdcd6ip, Huwe1, Csnk1d, Selenom, Serpinb6a, Phf2, Sbds, Atp6v1f, Fhl3, Chmp3, Calm3, Crk, Lzts2, Cdk5rap3, Mid1ip1, Oasl2, Dhx58, Cdca4, Ankrd50,
Flna, Tmem222, Plcg1, Ptk2, Sbno2, Lmna, Tpp1, Nop10, Eif3d, Foxm1, Fbxo11, Ppp6r3, Szrd1, Arpc4, Lrrc41, Poldip3, Tnpo2, Usp47, Eml4, Uqcrfs1, Blmh, Midn, Cope, Kdm4a, Pcx,
Fam114a2, Rpl4, Uba3, Por, Ik, Eif4a3, Sin3a, Angptl2, Homer3, Tram1, Cript, Gga1, Ankrd11, Ormdl3, Rcn2, Fads2, Osbp, Ak2, Agpat4, Acin1, Ndel1, Dnajc8, Arhgap10, Psmd1, Mest,
Gas1, Hmgn3, Pola1, Cdc23, Pea15a, Washc5, Anxa6, Gars1, Tnfrsf1a, Sparc, Pls3, Bmp1, Zc3h7b, Anapc4, Stip1, Fzd1, Chmp2a, Emc10, Tmem164, Ehd2, H3f3b, Atp1b3, Sf3b2, Cct3, Scd2,
Fosl2, Chmp4b, Hnrnpu, Mat2b, Myo1c, Plin2, Gorasp2, Sec62, Sec61a1, Ndrg1, Sec24c, Hbs1l, Amot, Imp3, Arl8b, Hbp1, Ppil1, Immt, Zfp385a, Nras, Ly6e, Zcchc24, Bax, Prcc, Sh3glb1,
Ywhah, Khdrbs1, Ddx39b, Rad23b, Atxn7l3b, Pycr3, Rpl32, Cdc42ep1, Mgat1, Hspa4, Vasp, Cdc25b, Phldb2, Cdc42ep3, Tmub2, Efr3a, Smg5, Cox7a2, Chd3, Scarb1, Nptn, Notch2, Srebf2, Abcf1, Hnrnpdl,
Pdxdc1, Cdc34, Rnf181, Psmc6, Fermt2, Pdlim7, Grina, Eif3c, Tgfbr2, Kpna6, Myof, Zfp207, Tnk2, Mprip, Dhx16, Pcyt2, Psen1, Trim28, Retreg2, Maoa, Nab2, Ltbp3, Rab1b, Srpra, Pgrmc1,
C1qbp, Chd4, Ifi27, Pitpna, Tceal8, Snai2, Atad2, Smchd1, Zfr, Mrpl34, Rars1, Ptbp1, Suz12, Dynll2, H2-D1, Sdcbp, Mcm7, Mrpl14, Matr3, Fam114a1, Ppp3r1, Acaa2, Tanc1, Itgb5, Gabarap,
Psme3, Tmem50a, Calr, Gsta4, Zftraf1, Tor3a, Uqcr10, Pcbp1, Ncln, Wdr70, Ap2b1, Prrc2b, Mast2, Cast, Jdp2, Usp8, Cox6b1, Usp19, Dnm1l, Eloa, Nisch, Apex1, Id3, Paip1, Pik3r2,
Nolc1, Cd164, Rplp0, Eif3g, Ppib, Ndufa10, Brd8, Hspg2, Prnp, Mapk1, Card19, Smap1, Rab35, Stat2, Ube2z, Sav1, Cggbp1, Ifitm2, Necap2, Tm9sf4, Rnf19b, Tmem176a, Cks1b, Yme1l1, Smarcc2,
Nckap1, Eif4g1, Rpl7, Cars1, Slc25a11, Epn1, Hsp90aa1, Ddx52, Higd2a, Ppp1r11, Sucla2, Calm2, Tead2, Wdr1, Itgav, Safb, Loxl2, Cpne2, Pdlim5, Pcyox1, Topors, Ddost, Capns1, Rcn3, Dek,
Cul1, Fxr2, Mrpl20, Ndufc2, Mrpl43, Parp1, Smu1, Pml, Lipa, Dhx15, Slc39a6, Npc2, Srp68, Napa, Ddx27, Sdc4, Zfp36l2, Tmed4, Mrpl2, Snrnp200, Seh1l, Cdh11, Pcmt1, Ppp1ca, Ube2e3,
Wsb2, Gnpda1, Sptan1, Gpbp1, Slc25a24, Eif2b5, Galnt1, Hacd4, Eif4enif1, Kirrel1, Pcbp2, Slc25a3, Fkbp10, Polr2j, Ywhae, Apbb1ip, Sri, Cdkn1b, Sec61b, Adgrl2, Emp1, Marveld1, Map7d1, Ncor1, C1qtnf6,
Twsg1, Smo, Ptpn12, Nrbp1, Scp2, Psmd6, Pnpt1, Sfxn3, Anp32b, Prdx3, Tkt, Ttyh3, Ybx3, Cd81, Kif23, Pmpca, Shisa5, Arfgap3, Bmpr1a, Cat, Ganab, Ap3b1, Ptov1, Oxct1, Cct5,
Cs, Setd7, Adissp, P4hb, Rbbp7, Aco2, Ttyh2, Hspd1, AI837181, Ilk, Eif1ad, Gnai2, Ahnak, Rflnb, Cdc42, Sec23b, Ywhag, Amotl1, Anxa1, Maf1, Crkl, Gstm5, Uqcrc2, Ccdc80, Parp9,
Tspan9, Ppt1, Myc, Arpc1b, Drosha, Lgals9, Ube2q1, Stard4, Mmadhc, Ggnbp2, Ipo7, Rangap1, Stag2, Psmc3, Hif1a, Top1, Prkacb, Ddit4, Loxl1, Pcna, Ext2, H1f0, Ndufv1, Tsc2, Sec14l1,
Rab7, Usp14, Smdt1, Ndufa2, Eif1b, Sumf1, Polr2b, Itga5, Tars1, Cd99l2, Pkdcc, Poglut1, Ak1, Rsl1d1, Wdtc1, Cnot1, Gna11, Dag1, Ank, Nfix, Slc44a1, Srsf11, Dcaf8, Lrpprc, Derl1,
Snw1, Gnpat, Tpm3, Amotl2, Ndufv2, Nrep, Bub1b, Ddx3x, Gnb2, Anapc1, Psma6, Prmt1, Parp3, Ptp4a2, Nap1l1, Ehd1, Map3k7, Cnn3, Cd34, Tmem165, Snx8, Grsf1, Pfkm, Msrb1, Tmem184b,
Hnrnpl, Actb, Pam, Usp7, Hmgcr, Strap, Lyar, Cxcl12, Scap, Vps4a, Olfml2b, Creld2, Psmb7, Me1, Pfdn2, Ddx1, Gpsm2, Cd63, Xrcc6, Etfa, Ppp2r5d, Edc4, Ddah1, Yipf4, Psmc4,
S100a1, Nes, Fkbp8, Psmc2, Sfpq, Ssr1, Msmo1, Tcerg1, Grb10, M6pr, Sdhc, Commd9, Gja1, Col4a2, Rragc, Mllt1, Flnc, Mapk14, Surf4, Nipbl, Adss2, Arpc1a, Prkd3, Gtpbp1, Reep3,
Kdelr1, Ddx50, Sin3b, Ctsb, Nsmce2, Rtf2, Tcf7l1, Col5a1, Usf1, Rabl6, Hnrnpc, Vcan
